Organism: Gallus gallus
Source: Gene Ontology annotations
Aspect: molecular function
Evidence codes: IBA biological aspect of ancestor; IEA electronic annotation; ISS sequence or structural similarity

Genes annotated directly (4):
- MYOZ1 (myozenin 1): enables, IBA; IEA
- SPATA18 (spermatogenesis associated 18): enables, IBA; IEA
- SURF6 (surfeit 6): enables, IBA; IEA
- TP53 (tumor protein p53): enables, ISS

Genes annotated directly: enables, IEA (24):
ALKBH5, AR, BRD3, CCNT1, CEP112, CGAS, EZH1, FAM81A, FMR1, FXR1, G3BP1, LGALS3, MSI1, NFE2L2, NUP153, NUP98, PDZD8, PGLYRP2, RXRG, SHISA5, SQSTM1, TARDBP, TOP1, WNK1

Genes annotated directly: enables, IBA (5):
CDCA2 EDC3 EDC4 MKI67 MYOZ2

GO term: molecular condensate scaffold activity
Binding and bringing together two or more macromolecules in contact, permitting those molecules to organize as a molecular condensate.
Identifier: GO:0140693
Synonyms: phase separation nucleation activity; phase separation nucleator activity
Parent terms: is a protein-macromolecule adaptor activity
